Transcription factor: DMRTA1 (DMRT like family A1)
Species: Homo sapiens
Database: ChEA3 tissue library, pancreas
Content: genes co-expressed with the factor in samples of this tissue

Co-expressed genes (300):
PKIB ISOC1 TCEAL8 PEX7 TCEAL9 CYB5A LRRC75A FKBP7 NECAB1 FSCN3 OSTC PRXL2A ZNF883 COX7A2L CHMP5 JAGN1 RP11-54D18.2 BEX4 SMIM20 SURF1 CCDC152 RAB3A FUNDC1 C1D CTB-96E2.2
RP11-722G7.1 SH3BGR TAGLN3 BEX5 RPL17-C18orf32 KRT222 PEX2 GAMT SH3YL1 FAM229B NUPR2 NKAPL DMRTC1B BRK1 ATP6V1C2 IMMP2L CMTM8 TRAM1L1 C1orf210 RNF146 CASP6 RP11-864N7.2 KRABD1 BMPR1B SERP1
DECR1 ALKBH7 HMGN3 RNFT1 AUH RMND1 KCTD6 AL592183.1 CIBAR1 ATG10 RP11-195F19.5 OTULINL ERICH5 LSMEM2 RNF7 C18orf32 SERF1A RPL31P59 PPIC NMRK1 MCEE RSPH9 SHISAL2B MPC1 CDC37L1
SAYSD1 ABRACL CTC-260F20.3 RBM7 RP11-758I14.3 TCEAL7 RPL15 RIPPLY2 TSR2 IGLL1 NDUFB9P3 NAP1L6P MGST2 C1QTNF4 GSTA5 NUDT2 UFSP2 ZNF90 TMEM128 SPCS1 UBE2E2 CCDC107 NBDY DGCR6 COMMD8
CTD-2550O8.5 ING2 SLC25A4 TMEM191C AGA SMDT1 RP11-170N16.1 PHYH CEP15 FANCF PACRG PYURF ZNF599 SPAG16 RNF170 ERICH2 SMIM11 RP11-886H22.1 TMEM14A TSPAN13 RP11-80H18.3 TBPL1 PPP1R1C OR7E28P UBE2D2
TAFA4 GNG10 CRYGD MAGEF1 RPL3P4 GPR143 ZBED11 SMIM19 MAGEH1 SUMO2 MFF RWDD2A CISD2 PIPOX NFU1 ZNF706 PRRG2 LAMTOR3 GSTA4 RP11-217O12.1 LRRC69 ANAPC13 ADH5 SRSF12 DNAJC25
IER3IP1 MTX2 METTL23 NTAQ1 ARL3 KRT10-AS1 UBE2F DMAC1 ATP5F1AP2 FAM174A LYRM1 MRPS33 DCTN6 TSPAN12 SNHG32 RP11-385J1.3 RP11-558O12.1 GTPBP8 ATP6V1H ZNF204P CRH IFT52 VMA22 SPDYA TOMM7
SCOC AK3 NIPSNAP3A RGN NDUFA5 LACTB2 DDTL GCHFR ARL5A WIPF3 GSKIP RCN2 HPCA RPL14 CTD-2576F9.1 TMSB15B MLLT11 PIGF CXADR CLUL1 C7orf25 OCIAD2 MCMDC2 CNTD1 PIGP
ACAA2 CNBD2 MEAF6 NACA4P SMIM7 ACYP2 RTRAF OCEL1 RARS2 AGBL5 TCEAL1 LYRM9 NSL1 TMEM17 SPINK2 PABIR1 EIF3H ZNG1B C19orf73 STARD3NL ZNF32 HPF1 PLGRKT CDO1 SVBP
TIMM13 TM2D2 FDX2 SETMAR DEMA1 ZNF826P ZNF830 PIN4 C3orf38 GGPS1 ANAPC10 HOPX SRI HINT2 TIMM29 FAM133DP NSG1 NDUFB6 ZSWIM7 NUDT7 LTC4S QDPR AC104843.4 NDN LCMT1
ZNF22 CTD-2021K4.1 FTLP4 ZNF428 NTNG1 C8orf76 PDCL RNLS TMEM141 CMC1 EPCAM SLC25A52 CTD-2207O23.10 RP11-204M4.2 SYCE3 LPAR4 IDNK DNAJC30 CYYR1 FAM218A OCIAD1 PJA1 ERLN RPL32P34 ZDHHC4
TTC32 RP11-10D7.5 RWDD1 RP11-111F5.5 RDH14 DPH3 MYL6B RP11-262H14.11 PAPSS1 COX11 NPC2 DAPL1 MRPL34 EBAG9 NT5DC1 YIPF5 MACROH2A2 TUSC2 EIF1B ZFAND6 COA5 MOB4 SDF2 ARMCX7P SMIM30
